17-hydroxyprogesterone 21-hydroxylase activity
Bos taurus, Gene Ontology annotations

Catalysis of the reaction: 17alpha-hydroxyprogesterone + O2 + reduced [NADPH--hemoprotein reductase] = 11-deoxycortisol + H+ + H2O + oxidized [NADPH--hemoprotein reductase].

Identifier: GO:0103069
Parent terms: is a steroid 21-monooxygenase activity
Aspect: molecular function
Evidence codes: EXP inferred from experiment; IDA direct assay; IEA electronic annotation

Genes annotated directly (1):
- CYP21A2 (cytochrome P450 family 21 subfamily A member 2): enables, EXP PMID:22262854; IDA PMID:25855791; IEA
